Disease: OCULOMOTOR-ABDUCENS SYNKINESIS
Species: Homo sapiens
Database: Rat Genome Database disease ontology annotations
Description: This disease is an autosomal recessive disorder characterized by a specific anomaly of extraocular muscle movements involving the oculomotor nerve (cranial nerve III) and the abducens nerve (cranial nerve VI). Affected individuals show ptosis as well as elevation of the eyelid on ipsilateral abduction. The features indicate abnormal innervation of extraocular muscles and suggest synkinesis of the oculomotor and abducens nerves.
Identifier: DOID:9002297
Synonyms: OCABSN
Parent terms: is a congenital fibrosis of the extraocular muscles; is a cranial nerve disease
Evidence codes: IAGP association of genotype and phenotype

Genes annotated directly (1):
- ACKR3 (atypical chemokine receptor 3): IAGP from OMIM
